microRNA: gga-miR-2188-5p
Species: Gallus gallus
Database: miRDB v6.0
Method: targets predicted by MirTarget, scored from 50 to 100; a score above 80 is most likely real

Predicted targets, score 80 to 90 (18):
CUL1, FGF20, ATP1B1, RIMKLB, MYT1, DACH1, RBM15, PAX6, KIF27, PPP4R2, CLVS2, CCDC58, RELCH, JUN, SOX2, CNOT6L, KLHL20, PAK3

Predicted targets, score 90 to 100 (5):
CENPQ EPC2 EPHA7 PLK2 RAB11AL

Transcript models since retired from RefSeq, score 80 or more (4):
XM_015273318 XM_015292784 XM_015285134 XM_015275234
